Disease: Toxoplasma Chorioretinitis
Species: Rattus norvegicus
Database: Rat Genome Database disease ontology annotations
Description: Inflammation of the choroid in which the sensory retina becomes edematous and opaque. The precipitating condition of this ophtalmologic manifestation is toxoplasmosis.
Identifier: DOID:9003688
Synonyms: toxoplasmic retinochoroiditis; TR
Parent terms: is a chorioretinitis
Evidence codes: ISO sequence orthology

Genes annotated directly (2):
- Il6 (interleukin 6): susceptibility, ISO PMID:23336844
- Il10 (interleukin 10): ISO PMID:18436829
